Organism: Homo sapiens
Source: DisGeNET, all sources
Class: Finding

Score 0.1 to 0.3 (10):
- DHCR7 (7-dehydrocholesterol reductase)
- GJA1 (gap junction protein alpha 1)
- OFD1 (OFD1 centriole and centriolar satellite protein)
- SETBP1 (SET binding protein 1)
- ZC4H2 (zinc finger C4H2-type containing)
- TBC1D24 (TBC1 domain family member 24)
- GNPTAB (N-acetylglucosamine-1-phosphate transferase subunits alpha and beta)
- DIS3L2 (DIS3 like 3'-5' exoribonuclease 2)
- ARX (aristaless related homeobox)
- ASXL1 (ASXL transcriptional regulator 1)

Disease: Broad alveolar ridges
UMLS: C1857500
